Disease: neurodevelopmental disorder with speech delay, movement abnormalities, and seizures
Species: Mus musculus
Database: Alliance of Genome Resources disease annotations
Description: An autosomal dominant intellectual developmental disorder characterized by motor delay with mildly delayed walking, variably impaired intellectual development with poor or absent speech, behavioral abnormalities, early-onset seizures, and movement abnormalities, including tremor, ataxia, and dyskinesias that has material basis in heterozygous mutation in the UNC13A gene on chromosome 19p13.
Identifier: DOID:0061253
Parent terms: is a autosomal dominant intellectual developmental disorder
Evidence codes: IEA electronic annotation

Associated genes (1):
- Unc13a (unc-13 homolog A): implicated via orthology, IEA based on UNC13A (Hsa)
